GO term: pentosyltransferase activity
Species: Rattus norvegicus
Database: Gene Ontology annotations
Description: Catalysis of the transfer of a pentosyl group from one compound (donor) to another (acceptor).
Identifier: GO:0016763
Synonyms: transferase activity, transferring pentosyl groups
Parent terms: is a glycosyltransferase activity
Child terms with annotated genes: NAD+ poly-ADP-ribosyltransferase activity (23); amidophosphoribosyltransferase activity (1); nicotinate-nucleotide diphosphorylase (carboxylating) activity (1); orotate phosphoribosyltransferase activity (1); purine-nucleoside phosphorylase activity (3); tRNA-guanosine(34) queuine transglycosylase activity (3); pyrimidine-nucleoside phosphorylase activity (3); NAD+-dinitrogen-reductase ADP-D-ribosyltransferase activity (1); xylosyltransferase activity (12); nicotinamide phosphoribosyltransferase activity (1); purine phosphoribosyltransferase activity (2); NAD DNA ADP-ribosyltransferase activity (3); NAD+-protein mono-ADP-ribosyltransferase activity (23)
Aspect: molecular function
Evidence codes: IEA electronic annotation; NAS non-traceable author statement

Genes annotated directly (1):
- Parp1 (poly (ADP-ribose) polymerase 1): enables, NAS PMID:9385436

Genes annotated directly: enables, IEA (10):
Art1 Art2b Art4 Art5 Mtap Pnp Qprt Tymp Upp1 Upp2

Further genes annotated to more specific terms (42):
Ankrd66, Aprt, Arf4, Art3, Gxylt1, Gxylt2, Hprt1, Lacc1, Large1, Large2, Nampt, Neurl4, Parp10, Parp11, Parp12, Parp14, Parp16, Parp2, Parp3, Parp4, Parp6, Parp8, Parp9, Poglut1, Poglut2,
Poglut3, Ppat, Qng1, Qtrt1, Qtrt2, Rxylt1, Sirt2, Sirt4, Sirt6, Tiparp, Tnks, Tnks2, Ugt3a1, Umps, Xxylt1, Xylt1, Xylt2
